Organism: Homo sapiens
Source: KEA3, PIPs library
Content: binding partners predicted by PIPs

Interacting proteins (9):
WAS, WASL, PDGFRB, SHC2, CTTN, CBL, SHC3, CBLB, SOS1

Kinase: DDR1 (discoidin domain receptor tyrosine kinase 1)
